Organism: Rattus norvegicus
Source: Rat Genome Database disease ontology annotations
Evidence codes: ISO sequence orthology

Genes annotated directly (1):
- Man2b2 (mannosidase, alpha, class 2B, member 2): ISO from OMIM; ISO from ClinVar PMID:25741868

Disease: Congenital disorder of glycosylation, type 1EE
An autosomal recessive disorder of N-glycosylation characterized by severe developmental delay, dysmorphic facial features, and coagulopathy. Caused by homozygous or compound heterozygous mutation in the MAN2B2 gene on chromosome 4p16.
Identifier: DOID:9009325
Synonyms: CDG1EE; Congenital disorder of glycosylation type 1EE with or without immunodeficiency
Parent terms: is a congenital disorder of glycosylation type I
